Disease: optic atrophy
Species: Homo sapiens
Database: Rat Genome Database disease ontology annotations
Description: An optic nerve disease that is characterized the death of the retinal ganglion cell axons that comprise the optic nerve.
Identifier: DOID:5723
Synonyms: atrophy of optic disc
Parent terms: is a optic nerve disease; is a Atrophy
Child terms with annotated genes: deafness-dystonia-optic neuronopathy syndrome (2); infantile cerebellar-retinal degeneration (2); spastic ataxia (59); Warburg micro syndrome (4); SPOAN syndrome (1); mitochondrial DNA depletion syndrome 16B (1); Halperin-Birk syndrome (1); episodic mitochondrial myopathy with optic atrophy and reversible leukoencephalopathy (1); PEHO syndrome (3); X-linked mental retardation Gustavson type (1); childhood-onset dystonia with optic atrophy and basal ganglia abnormalities (1); 3-methylglutaconic aciduria type 3 (2); Behr syndrome (1); Childhood-onset Neurodegeneration with Ataxia, Tremor, Optic Atrophy, and Cognitive Decline (1); Progressive Encephalopathy with Amyotrophy and Optic Atrophy (1); Hereditary Optic Atrophies (65); CAPOS Syndrome (1); Neurodegeneration with Ataxia and Late-Onset Optic Atrophy (1); NEURODEVELOPMENTAL DISORDER PLUS OPTIC ATROPHY (1); ATAXIA, SPASTIC, CHILDHOOD-ONSET, AUTOSOMAL RECESSIVE, WITH OPTIC ATROPHY AND MENTAL RETARDATION (1); NEURODEGENERATION, INFANTILE-ONSET, WITH OPTIC ATROPHY AND BRAIN ABNORMALITIES (1)
Evidence codes: EXP inferred from experiment; IAGP association of genotype and phenotype; ISS sequence or structural similarity

Genes annotated directly (197):
- SEMA4A: IAGP from ClinVar PMID:24265693; IAGP from ClinVar PMID:25741868
- CASK: IAGP from ClinVar PMID:18414213
- FLVCR1: IAGP from ClinVar PMID:25741868
- UBR5: IAGP from ClinVar PMID:23029623
- CWC27: IAGP from ClinVar PMID:25741868
- SAMD11: IAGP from ClinVar PMID:25741868
- TSPAN12: IAGP from ClinVar PMID:25741868
- IDH3B: IAGP from ClinVar PMID:25741868
- ABCA4: IAGP from ClinVar PMID:10090887; IAGP from ClinVar PMID:10413692; IAGP from ClinVar PMID:10458172; 5 more
- RGS9: IAGP from ClinVar PMID:25741868
- WDR45: IAGP from ClinVar PMID:23176820
- LRIT3: IAGP from ClinVar PMID:25741868
- NADK2: IAGP from ClinVar PMID:25741868
- KIAA1549: IAGP from ClinVar PMID:25741868
- MKS1: IAGP from ClinVar PMID:25741868
- CYP4V2: IAGP from ClinVar PMID:25741868
- COL4A1: IAGP from ClinVar PMID:25741868
- CAMTA1: IAGP from ClinVar PMID:25741868
- OTX2: IAGP from ClinVar PMID:25741868
- RP9: IAGP from ClinVar PMID:25741868
- P3H2 (prolyl 3-hydroxylase 2): IAGP from ClinVar PMID:24172257
- AP5Z1: IAGP from ClinVar PMID:25741868
- PEX1: IAGP from ClinVar PMID:10447258; IAGP from ClinVar PMID:25741868
- MT-CO1: IAGP from ClinVar PMID:28027978
- EFEMP1: IAGP from ClinVar PMID:25741868
- NDUFA10: IAGP from ClinVar; IAGP from ClinVar PMID:25741868
- CLRN1 (clarin 1): IAGP from ClinVar PMID:20717163
- SDHA: IAGP from ClinVar PMID:25741868
- BTD: IAGP from ClinVar PMID:10400129
- TMEM126A: IAGP from ClinVar PMID:25741868
- ARHGEF18: IAGP from ClinVar PMID:25741868
- SDHB: IAGP from ClinVar PMID:25741868
- UNC80: IAGP from ClinVar PMID:28492532
- MT-ND4 (mitochondrially encoded NADH dehydrogenase 4): IAGP from ClinVar PMID:10976107
- CNGA3: IAGP from ClinVar PMID:11536077
- KCNV2: IAGP from ClinVar PMID:25741868
- ADGRA3: IAGP from ClinVar PMID:25741868
- DNM1L: EXP from CTD PMID:17460227
- TBCD: EXP from CTD PMID:27666370
- MERTK: IAGP from ClinVar PMID:22939401; IAGP from ClinVar PMID:25741868
- PIAS3: IAGP from ClinVar PMID:25741868
- CEP250: IAGP from ClinVar PMID:25741868
- NPHP4: IAGP from ClinVar PMID:25741868
- TWNK (twinkle mtDNA helicase): IAGP from ClinVar PMID:25741868; IAGP from ClinVar PMID:27551684
- CSF1R: IAGP from ClinVar PMID:24120500
- ZNF236: IAGP from ClinVar PMID:25741868
- HEXB: IAGP from ClinVar PMID:25741868
- RGR: IAGP from ClinVar PMID:25741868
- NAALADL1: IAGP from ClinVar PMID:25741868
- CNGB1: IAGP from ClinVar PMID:25741868
- PEX26: IAGP from ClinVar PMID:25741868
- CCT3: IAGP from ClinVar PMID:25741868
- STAG2: IAGP from ClinVar PMID:25741868
- ARID1B (AT-rich interaction domain 1B): IAGP from ClinVar PMID:25741868
- GPR179: IAGP from ClinVar PMID:22325361; IAGP from ClinVar PMID:25741868
- CEP290: IAGP from ClinVar PMID:25741868
- ATAD3A: IAGP from ClinVar PMID:25741868
- WHRN: IAGP from ClinVar PMID:24033266
- REEP6: IAGP from ClinVar PMID:25741868
- RLBP1: IAGP from ClinVar PMID:25741868
- SLC5A6: IAGP from ClinVar PMID:25741868
- POC5: IAGP from ClinVar PMID:25741868
- WDR81: IAGP from ClinVar PMID:25741868
- RP1: IAGP from ClinVar PMID:18791550
- STK4: IAGP from ClinVar PMID:22174160
- AHI1: IAGP from ClinVar PMID:18054307; IAGP from ClinVar PMID:25741868
- RPGR: IAGP from ClinVar PMID:25741868
- MT-TK: IAGP from ClinVar PMID:12784281
- PEX6: IAGP from ClinVar PMID:15542397
- NMNAT1: EXP from CTD PMID:22842229
- TRNT1: IAGP from ClinVar PMID:25741868
- BICD2: IAGP from ClinVar PMID:25741868
- ABCC6: IAGP from ClinVar PMID:15723264; IAGP from ClinVar PMID:25741868
- NR2E3: IAGP from ClinVar PMID:25741868
- INVS: IAGP from ClinVar PMID:25741868
- RAB28: IAGP from ClinVar PMID:25741868
- ZNF423: IAGP from ClinVar PMID:25741868
- PROS1: IAGP from ClinVar PMID:25741868
- PAX2: IAGP from ClinVar PMID:25741868
- TMEM63A: IAGP from ClinVar PMID:25741868
- CNTNAP1: IAGP from ClinVar PMID:25741868
- PANK2 (pantothenate kinase 2): IAGP from ClinVar PMID:25741868
- ISCA2: IAGP from ClinVar PMID:25539947
- COL9A1: IAGP from ClinVar PMID:25741868
- FOXP1: IAGP from ClinVar PMID:25741868
- ATP1A3: IAGP from ClinVar PMID:25741868
- TUBGCP4: IAGP from ClinVar PMID:25741868
- LRP2: IAGP from ClinVar; IAGP from ClinVar PMID:24406863
- ALMS1: IAGP from ClinVar PMID:25741868
- USH1C: IAGP from ClinVar PMID:12136232; IAGP from ClinVar PMID:25741868
- LCA5: IAGP from ClinVar PMID:25741868
- DTHD1: IAGP from ClinVar PMID:25741868
- RBP3: IAGP from ClinVar PMID:19074801
- DYNC2H1: IAGP from ClinVar PMID:25741868
- PCARE: IAGP from ClinVar PMID:25741868
- KIF1A: IAGP from ClinVar PMID:25265257
- KIF3B: IAGP from ClinVar PMID:25741868
- ABHD12: IAGP from ClinVar PMID:25741868
- ECHS1: IAGP from ClinVar PMID:25741868
- PDE6C: IAGP from ClinVar PMID:25741868
- AFG3L2: IAGP from ClinVar PMID:25741868; IAGP from ClinVar PMID:32219868
- TTLL5: IAGP from ClinVar PMID:25741868
- CEP78: IAGP from ClinVar PMID:25741868
- WFS1: IAGP from ClinVar PMID:10521293; IAGP from ClinVar PMID:11161832; IAGP from ClinVar PMID:11244483; 10 more
- SLC19A2: IAGP from ClinVar PMID:19643445
- RP1L1: IAGP from ClinVar PMID:20826268; IAGP from ClinVar PMID:25741868
- NDUFS3: EXP from CTD PMID:14729820
- PCDH15: IAGP from ClinVar PMID:24033266
- USP45: IAGP from ClinVar PMID:25741868
- CACNA1F: IAGP from ClinVar PMID:11281458; IAGP from ClinVar PMID:12111638; IAGP from ClinVar PMID:25741868
- PHYH: IAGP from ClinVar PMID:25133751
- ALG1: IAGP from ClinVar PMID:25741868
- NDUFS2: IAGP from ClinVar PMID:17576681
- BBS9: IAGP from ClinVar PMID:25741868
- USH2A: IAGP from ClinVar PMID:10729113; IAGP from ClinVar PMID:20507924; IAGP from ClinVar PMID:25741868
- PLK4 (polo like kinase 4): IAGP from ClinVar PMID:25741868
- ESPN: IAGP from ClinVar PMID:25741868
- CSPP1: IAGP from ClinVar PMID:25741868
- FBLN5: IAGP from ClinVar PMID:19194475
- SLC52A2: IAGP from ClinVar PMID:22864630
- TRPM1: IAGP from ClinVar PMID:25741868
- MECR: IAGP from ClinVar; IAGP from ClinVar PMID:17576681; IAGP from ClinVar PMID:25741868
- RPGRIP1L (RPGRIP1 like): IAGP from ClinVar PMID:25741868
- ITM2B: IAGP from ClinVar PMID:25741868
- SCAPER (S-phase cyclin A associated protein in the ER): IAGP from ClinVar PMID:25741868
- ZNF513: IAGP from ClinVar PMID:25741868
- CRB1: IAGP from ClinVar PMID:25741868
- PROM1: IAGP from ClinVar PMID:24265693
- TRAPPC4: IAGP from ClinVar PMID:25741868
- WDR19: IAGP from ClinVar PMID:25741868
- CDHR1: IAGP from ClinVar PMID:25741868
- ZNF408: IAGP from ClinVar PMID:25741868
- CHD4: IAGP from ClinVar PMID:25741868
- NR2F1: IAGP from ClinVar PMID:25741868
- IFT172: IAGP from ClinVar PMID:25741868
- ROM1: IAGP from ClinVar PMID:25741868
- OPA3: IAGP from ClinVar PMID:25741868
- OAT: IAGP from ClinVar PMID:25741868
- PEX5: IAGP from ClinVar PMID:25741868
- PAX6: IAGP from ClinVar PMID:25741868
- BBS10: IAGP from ClinVar PMID:25741868
- ACO2: IAGP from ClinVar PMID:25741868
- CABP4: IAGP from ClinVar PMID:25741868
- DDX3X: IAGP from ClinVar; IAGP from ClinVar PMID:25741868
- RTN4IP1: IAGP from ClinVar PMID:25741868; IAGP from ClinVar PMID:28492532
- WDPCP: IAGP from ClinVar PMID:25741868
- CACNA1C: IAGP from ClinVar PMID:25741868
- MRPS34: IAGP from ClinVar PMID:25741868
- CDH23: IAGP from ClinVar PMID:24033266
- CEP19: IAGP from ClinVar PMID:25741868
- CACNA2D4: IAGP from ClinVar PMID:17576681; IAGP from ClinVar PMID:25741868
- DNAJC30: IAGP from ClinVar PMID:25741868
- SOS1: IAGP from ClinVar PMID:25741868
- INPP5E: IAGP from ClinVar PMID:25741868
- NBAS: IAGP from ClinVar PMID:25741868
- HIBCH (3-hydroxyisobutyryl-CoA hydrolase): IAGP from ClinVar PMID:25741868
- PGK1: IAGP from ClinVar PMID:25741868
- USH1G: IAGP from ClinVar PMID:24033266
- EEF1A2: IAGP from ClinVar PMID:25741868
- PNPLA6: IAGP from ClinVar PMID:25741868
- RB1: IAGP from ClinVar PMID:25741868
- MT-ND1: IAGP from ClinVar PMID:10976107; IAGP from ClinVar PMID:25741868
- SPATA7: IAGP from ClinVar PMID:25741868
- TUBA1A: IAGP from ClinVar PMID:25741868
- PDHA1: IAGP from ClinVar PMID:21914562
- SURF1: IAGP from ClinVar PMID:10443880
- CTNND2: IAGP from ClinVar PMID:25741868
- RYR1: IAGP from ClinVar PMID:10051009
- MIEF1: IAGP from ClinVar PMID:25741868
- LAMA1: IAGP from ClinVar PMID:25741868
- CC2D2A: IAGP from ClinVar PMID:17576681
- SPG7 (SPG7 matrix AAA peptidase subunit, paraplegin): IAGP from ClinVar PMID:21623769
- SLBP: EXP from CTD PMID:30695021
- RPGRIP1: IAGP from ClinVar PMID:25741868
- GRM6: IAGP from ClinVar PMID:25741868
- MYO7A: IAGP from ClinVar PMID:24033266
- AMER1: IAGP from ClinVar PMID:25741868
- ARL6: IAGP from ClinVar PMID:25741868
- IFT74 (intraflagellar transport 74): IAGP from ClinVar PMID:25741868
- MFN2: IAGP from ClinVar PMID:25741868
- TUBGCP6: IAGP from ClinVar PMID:25741868
- GLS: IAGP from ClinVar PMID:25741868
- TTPA: IAGP from ClinVar PMID:25741868
- SSBP1: IAGP from ClinVar PMID:25741868
- SCLT1: IAGP from ClinVar PMID:25741868
- COL2A1: IAGP from ClinVar PMID:25741868
- MTRFR: IAGP from ClinVar PMID:25741868
- EYS: IAGP from ClinVar PMID:17156103
- OPA1: IAGP from ClinVar; IAGP from ClinVar PMID:11440988; IAGP from ClinVar PMID:12036970; 11 more
- TOPORS: IAGP from ClinVar PMID:25741868
- IFT140: IAGP from ClinVar PMID:25741868
- SLC25A46: EXP from CTD PMID:26168012; IAGP from ClinVar; IAGP from ClinVar PMID:25741868
- FDXR: IAGP from ClinVar PMID:25741868
- MT-ATP6: IAGP from ClinVar PMID:25741868
- RPL24: ISS from MouseDO
- GUCY2D: IAGP from ClinVar PMID:25741868
- ADGRV1 (adhesion G protein-coupled receptor V1): IAGP from ClinVar PMID:25741868

Genes annotated directly: IAGP from ClinVar (5):
- CAMK2B (calcium/calmodulin dependent protein kinase II beta)
- LRPPRC (leucine rich pentatricopeptide repeat containing)
- PLS1 (plastin 1)
- PMPCA (peptidase, mitochondrial processing subunit alpha)
- SCN2A (sodium voltage-gated channel alpha subunit 2)

Further genes annotated to more specific terms (103):
PUM1, PARL, STXBP1, MT-CO3, CCDC88C, IGF1, POLR3A, TGFBR1, SNF8, AHDC1, SACS, DNMT1, TUBA4A, SYNE1, TMEM218, CHP1, RAB3GAP2, CDK13, NDUFAF5, GALC, IFT54, CACNB4, CISD2, FAT2, MARS2,
CEP164, RPE65, COQ4, TIMM8A, IL1A, MT-ND5, NKX6-2, RBMX, SETX, RDH12, PRICKLE3, RAB3GAP1, PRPS1, KIAA0586, GJC2, AMPD2, SDCCAG8, TBCE, MT-ND2, IQCB1, HPDL, EXOSC8, SEC31A, MT-ND4L, VWDE,
MTPAP, BORCS8, CLN6, KIF1C, TUBB3, NPHP1, KCNMA1, KLC2, KCNA3, APOB, KREMEN1, YME1L1, MT-ND6, MT-ND3, POLG2, LRAT, EPHX1, DDHD2, TBC1D20, C19orf12, PEX10, SYNE2, TP53, ANTXR1, MCAT,
RAB18, SPTAN1, IL1B, TMEM67, CYP7B1, SOD2, DARS2, VAMP1, SLC44A1, DAB1, ANKFY1, CDK19, FDX2, MT-CYB, TTC21B, ATP1A2, CACNA1G, HARS1, PIK3R5, SCN8A, NAGLU, MT-TH, ATP2B3, APOA4, ZNHIT3,
TTBK2, ELOVL4, FA2H
